Organism: Candida dubliniensis CD36
Source: Gene Ontology annotations
Aspect: molecular function
Evidence codes: IEA electronic annotation

Genes annotated directly (2):
- APC1 (anaphase promoting complex subunit 1): enables, IEA
- CD36_82950 (metalloendopeptidase): enables, IEA

GO term: proteasome binding
Binding to a proteasome, a large multisubunit protein complex that catalyzes protein degradation.
Identifier: GO:0070628
Parent terms: is a protein-containing complex binding
